Gene list: PMC3730428 F8
Species: Homo sapiens
Database: Enrichr library PFOCR Pathways 2023
Study: PMC3730428
Set type: genes read from a pathway figure of a published paper
Resource: https://pfocr.wikipathways.org/

Genes (9):
- CASP3 (caspase 3)
- CASP7 (caspase 7)
- CASP8 (caspase 8)
- FADD (Fas associated via death domain)
- RIPK1 (receptor interacting serine/threonine kinase 1)
- TNF (tumor necrosis factor)
- TRADD (TNFRSF1A associated via death domain)
- TRAF2 (TNF receptor associated factor 2)
- XIAP (X-linked inhibitor of apoptosis)
